Organism: Drosophila melanogaster
Source: FlyEnrichr library GO Biological Process 2018
Set type: genes annotated to a Gene Ontology biological process

Genes (53):
IKKbeta, par-1, heix, Pp2A-29B, Tsc1, RapGAP1, Mkp3, Sik3, wap, alph, Nprl2, dachs, CG4629, Ack, spidey, Nprl3, Atg2, Cul1, Mob4, Hipk, Strip, Iml1, LRR, wdb, Cka,
Zyx, trbl, ATPsynD, Pten, Atg1, Atg18a, Sik2, jub, PRAS40, Ptp61F, mts, Fgop2, ImpL2, Ide, ds, AMPKalpha, pn, Atg9, Herc4, puc, slmb, Slmap, gig, Rassf, mnb,
Smurf, Dlish, kappaB-Ras

Set: negative regulation of intracellular signal transduction (GO:1902532)
